Organism: Xenopus tropicalis
Source: Gene Ontology annotations
Aspect: molecular function
Evidence codes: IBA biological aspect of ancestor; IEA electronic annotation

Genes annotated directly (2):
- tsen2 (tRNA splicing endonuclease subunit 2): enables, IEA; IBA
- tsen34 (tRNA splicing endonuclease subunit 34): enables, IEA; IBA

GO term: tRNA-intron lyase activity
Catalysis of the reaction: pretRNA = a 3'-half-tRNA molecule with a 5'-OH end + a 5'-half-tRNA molecule with a 2',3'-cyclic phosphate end + an intron with a 2',3'-cyclic phosphate and a 5'-hydroxyl terminus.
Identifier: GO:0000213
Synonyms: tRNA-intron endonuclease activity; tRNA-intron endoribonuclease activity
Parent terms: is a RNA endonuclease activity; is a tRNA-specific ribonuclease activity; is a phosphorus-oxygen lyase activity
